# Abnormal Dermomyotome Development MP:0004206

Organism: Mus musculus
Source: Enrichr library MGI Mammalian Phenotype Level 4 2024
Set type: genes associated with a phenotype
Resource: http://www.informatics.jax.org/

Genes (9):
- Prdm1 (PR domain containing 1, with ZNF domain)
- Mesp2 (mesoderm posterior 2)
- Dll3 (delta like canonical Notch ligand 3)
- Dmrt2 (doublesex and mab-3 related transcription factor 2)
- Rtel1 (regulator of telomere elongation helicase 1)
- Pax3 (paired box 3)
- Wdr19 (WD repeat domain 19)
- Aph1a (aph1 homolog A, gamma secretase subunit)
- Disp1 (dispatched RND transporter family member 1)
